# familial atrial fibrillation 7

Organism: Rattus norvegicus
Source: Rat Genome Database disease ontology annotations
Evidence codes: ISO sequence orthology

A familial atrial fibrillation that has material basis in heterozygous mutation in the KCNA5 gene on chromosome 12p13.32.

Genes annotated directly (1):
- Kcna5 (potassium voltage-gated channel subfamily A member 5): ISO from CTD; ISO from OMIM; ISO from ClinVar PMID:15735608

Identifier: DOID:0061376
Synonyms: ATFB7; KCNA5-related condition
Parent terms: is a familial atrial fibrillation; is a autosomal dominant disease
